glo1
Homo sapiens, Harmonizome dataset GeneRIF Biological Term Annotations

glyoxalase I. The enzyme encoded by this gene is responsible for the catalysis and formation of S-lactoyl-glutathione from methylglyoxal condensation and reduced glutatione. Glyoxalase I is linked to HLA and is localized to 6p21.3-p21.1, between HLA and the centromere. [provided by RefSeq, Jul 2008] (NCBI Entrez Gene Database, 2739)

Set type: biological term
Association: gene-biological term associations from literature-supported statements describing functions of genes
Measurement: association by literature curation

Genes (13):
- ACP1 (acid phosphatase 1)
- C3 (complement C3)
- CYP17A1 (cytochrome P450 family 17 subfamily A member 1)
- ESD (esterase D)
- GC (GC vitamin D binding protein)
- GLO1 (glyoxalase I)
- GSTP1 (glutathione S-transferase pi 1)
- HP (haptoglobin)
- HPDL (4-hydroxyphenylpyruvate dioxygenase like)
- NFE2L2 (NFE2 like bZIP transcription factor 2)
- PGM1 (phosphoglucomutase 1)
- PON1 (paraoxonase 1)
- TF (transferrin)
